GOBP_ESTABLISHMENT_OF_PROTEIN_LOCALIZATION_TO_PLASMA_MEMBRANE
Homo sapiens, MSigDB 2026.2.Hs, GO biological process

establishment of protein localization to plasma membrane

Exact source: GO:0061951

Members (67):
ACSL3, AFDN, AKAP5, ALDH7A1, AMN, ANK3, ANXA13, ARFRP1, ARHGAP44, ATP2C1, ATP6AP1, BBS1, BBS2, BLZF1, CLN3, CNST, CSK, GGA1, GGA2, GGA3, GOLGA4, GOLGA7, GOLPH3, GOLPH3L, GORASP1,
GORASP2, GRIP1, GRIP2, GRIPAP1, KIF13A, KRT18, LRRC7, LYPLA1, LYPLAL1, MACF1, NECTIN3, NSF, NSG1, OPTN, PHAF1, PKDCC, PREPL, RAB10, RAB11A, RAB11FIP3, RAB26, RAB31, RAB34, RAB7A, RAB8A,
RACK1, RDX, RILPL1, RILPL2, RSC1A1, SCRIB, SNAP23, SORL1, SPTBN1, SYS1, TRARG1, VAMP2, VAMP4, VAMP5, VAMP7, VPS35, ZDHHC2
